Organism: Homo sapiens
Source: PathWhiz, Enrichment Map gene sets

Genes (1):
rplS

Pathway: Demeclocycline Action Pathway
Identifier: PW000358
